# 2-Phenylphenol

Organism: Homo sapiens
Source: DSigDB
Evidence: PubChem bioassay activity

Targets (4):
- ALDH1A1 (aldehyde dehydrogenase 1 family member A1): Potency 17.7828 uM
- NFE2L2 (NFE2 like bZIP transcription factor 2): Potency 30.6379 uM; Potency 398.107 uM
- PPARG (peroxisome proliferator activated receptor gamma): Potency 39.8107 uM
- RXRA (retinoid X receptor alpha): Potency 25.1189 uM
